microRNA set: Hecw2
Species: Mus musculus
Database: miEAA, miRTarBase mature

microRNAs (3):
- mmu-miR-19b-3p
- mmu-miR-301b-3p
- mmu-miR-9-5p
